# Neurod1 (neurogenic differentiation 1)

Organism: Mus musculus
Source: DoRothEA
Confidence scale: A (highest, curated) to E (lowest, predicted from motifs or co-expression)

Confidence C, positive mode of regulation (35):
Tal1, Arhgef2, Mrpl34, Acap3, Mical2, Ins2, Ncor2, Tango2, Uckl1, Med15, Rtn4, Rgs10, Grm4, Tle5, Mef2d, Pear1, Arhgef1, Tbx1, Ins1, Cdh23, Vasp, Arhgef19, Slc8a2, Cyth1, Lasp1,
Gabbr2, Asic4, Ttc7, Ctsb, Ripor3, Scrt1, Sh2d6, Litaf, Sh3bp2, Pttg1ip
